# WAY-334633

Organism: Homo sapiens
Source: Probes & Drugs

Targets (5):
- ALOX15 (arachidonate 15-lipoxygenase): biochemical pActivity 4.5
- LMNA (lamin A/C): biochemical pActivity 4.8
- NPSR1 (neuropeptide S receptor 1): biochemical pActivity 5.0
- TSHR (thyroid stimulating hormone receptor): biochemical pActivity 5.0
- LEF: biochemical pActivity 4.6
